Organism: Xenopus laevis
Source: Gene Ontology annotations
Aspect: molecular function
Evidence codes: IEA electronic annotation

Genes annotated directly (3):
- esr2.L: enables, IEA
- esr1.L: enables, IEA
- esr1.S: enables, IEA

GO term: nuclear estrogen receptor activity
A nuclear receptor activity regulated by estrogen binding and modulating the transcription of specific gene sets transcribed by RNA polymerase II.
Identifier: GO:0030284
Parent terms: is a nuclear steroid receptor activity
